Organism: Homo sapiens
Source: miEAA, NPInter mature

microRNAs (5):
- hsa-miR-1321
- hsa-miR-2110
- hsa-miR-3153
- hsa-miR-4271
- hsa-miR-491-3p

microRNA set: VWA1
